ZSCAN22 (zinc finger and SCAN domain containing 22)
Homo sapiens, ChEA3 tissue library, endocrine glands

Content: genes co-expressed with the factor in samples of this tissue

Co-expressed genes (300):
PAQR3, PAGE5, BAG4, MAGEA2, STRIP2, MAGEA10, MAGEA3, FBXO33, ZBTB11, HIF1A, CHD1, MEX3B, AC002429.5, SOCS4, HACD2, PNP, EIF5A2, MTND5P26, SLC6A8, AC002075.3, ZNF844, MAGEA2B, HRK, MAGEC2, TAF9,
ZNF878, COX6A1P2, ZNF35, GNL2, FRAT2, MTND4P32, GPR3, NCR3LG1, CSAG1, RAB8B, MCM7, DNTTIP2, DYRK3, AMD1, HELLS, FOXD1, AL590235.1, RALGAPA1P1, KLHL26, CLDN15, CTD-2561J22.2, USP36, RP11-814E24.1, MAGEA12, NOCT,
HASPIN, E2F1, ZNF433, ZNF695, BRI3, HES4, LCORL, THAP12P3, NUP58, RBL1, KLHL15, GPNMB, YOD1, RP4-814D15.1, YWHAG, MIMS1, SLC16A1, SIX4, XRCC2, ZNF473, FTH1P15, ZNF317, ZNF887P, MOSPD1, HDGFL1,
VCX3A, ZNF468, PPM1AP1, PTGS2, MAP7D2, IFRD1, RP11-235P11.1, WIPF2, RP11-30H9.1, KHDRBS3, TLCD3A, AC004980.10, RP11-272L13.4, ODC1, ZNF367, CFHR3, C4orf46, CTD-2540L5.9, ADCY10, PPP1R15A, FANCB, PAGE2, TFRC, RP11-959I15.1, FEM1C,
RP11-1070B7.2, PVR, SHOX2, TRPC4, CDC25A, ZNF600, B3GNT5, AC073091.2, CYCS, CTDSPL2, ZNF625-ZNF20, ZNF394, NEU1, ZNF680P1, CCDC18, HMGB1P14, CBL, NUP153, PDE12, ADM, ULBP3, CD70, RPRD1B, POLR3D, ATAD2,
MEX3D, NPAT, ALKBH1, GNG12, SH3GL3, LAMP2, RP11-18B3.2, NUFIP2, RP11-330M2.4, C9orf153, RCOR1, ONECUT2, FANCA, GCNT1P2, ATAD5, SUCLA2P2, KRT18P54, EZH2, SGPP1, C2orf66, CSAG4, ZNF14, GARRE1, ADAM17, DTL,
RELT, CTBP2P8, ZSWIM6, SLC19A2, TET1P1, OR2W6P, FERMT2, MAGEA1, ZNF121, VCX3B, LIN52, TBPL1, AL022344.2, FAM111B, ZNF28, RASAL2, XRCC3, RLF, SAR1A, SCML1, RBM24, RAD17P2, MKLN1, SDCBP, RRAGD,
TUBB2A, HAUS2, WDR49, RRP15, RP11-156P1.2, RP3-406C18.2, CDK2, GEM, COA7, MAGEA11, RP11-59E19.3, CELF1, PRSS53, USP37, MTATP6P19, VCPKMT, ZNF841, OTUD3, MMP16, SERTAD2, ATG4D, MAPK6P3, PI4K2A, FBXO30, IL23R,
KCTD9, CEND1, GUCY2F, CTD-2114J12.1, PAICSP1, BAGE2, ARHGAP5, ZBTB34, MTCYBP32, LIN54, MCM10, CDKN2AIP, KPNA4, WNT16, SMCR8, MTPN, CBX5P1, EPHA5, RP11-753G20.2, MIPEPP1, SPTY2D1, ARL5B, YES1, ISL2, TRABD2A,
BAZ1B, TMEM38B, MYH13, ELL, LRTM3, TOR1B, ILRUN, ZNF530, RBM15, ZNF805, ZNF670, SERPINB2, VGF, ARIH1, TICRR, CLDND1, RPL21P121, FAM133A, TTI1, AC009022.1, ADAM20, LRP12, RBBP5, GAS2L3, MTND1P32,
VMA21, ZNF441, SLC25A53, TRMT61A, EXOSC9, EYA3, UBA52, YRDC, ADAM21, SGTB, GNA13, ATG14, PDHA1P1, C1orf216, LSMEM1, MAD2L2, BAZ1A, FGF18, RNF24, RHOQP1, OCLM, PCDH10, WDR47, NFKBIB, IFIT2,
MAGEA5P, ALYREF, TNFSF9, TMED7-TICAM2, TOX4, ZNF799, NAMPTP1, TMEM38A, RPL7AP65, RP11-393I2.2, EIF5, GAPVD1, RP11-529H22.1, OR2L1P, PEX13, INSYN2A, RP11-1070B7.3, RP11-575G13.2, MARK2P8, ZNF654, GNRH1, RNF138, NHSL1, SEPTIN7P6, CTC-429C10.7
